# GW582764

Organism: Homo sapiens
Source: Probes & Drugs

Targets (4):
- NNT (nicotinamide nucleotide transhydrogenase): inhibitor; biochemical pActivity 5.69
- NQO2 (N-ribosyldihydronicotinamide:quinone dehydrogenase 2): inhibitor; biochemical pActivity 5.73
- EGFR (epidermal growth factor receptor): inhibitor; biochemical pActivity 7.26
- ERBB2 (erb-b2 receptor tyrosine kinase 2): biochemical pActivity 7.85
